Cell type: Eosinophil, Stomach
Species: Mus musculus
Database: CellMarker 2.0
Cell Ontology: CL:0000771
Papers: Group 2 Innate Lymphoid Cells Coordinate Damage Response in the Stomach. Gastroenterology 2020 (PMID 32891625)
Tissue: Stomach
Condition: normal

Marker genes (1):
- Prg2 (proteoglycan 2, bone marrow): reported as MBP; experiment (PMID 32891625)
